19567819-SuppTable1
Homo sapiens, Harmonizome dataset GeneSigDB Published Gene Signatures

Study: PMID:19567819
Link: http://genesigdb.org/genesigdb/signaturedetail.jsp?signatureId=19567819-SuppTable1
Set type: PubMedID
Association: gene-PubMedID associations by PubMedID of publication reporting gene signature
Measurement: association by data aggregation

Genes (259):
ST3GAL5, ALB, ADD2, UFM1, MFGE8, RAN, CLIP2, ARLN, ERCC1, DDX53, FUT1, PIM1, MUC19, PIWIL4, BMX, TSPAN31, AVPR2, STOM, DPP4, KLHL22, COL4A2, HNRNPU, RAB31, NDRG1, RNF113A,
PPP4R1, UBXN4, PASD1, ENPP3, SLC12A7, YWHAZ, IL27, KCNAB1, DNAJC1, MGST2, PITX1, CNKSR3, IL13RA2, ITGB5, CD74, PIK3CD, PIM2, WARS2, PDE4DIP, CDH3, ELF4, CA8, AMBP, DPCD, MATK,
PTGS1, RBBP6, LINGO1, DBN1, SIAE, PTPRVP, AXL, THRB, APBB3, RNF43, UBE2R2, BNIP3L, GNPDA2, EBP, PLEKHH1, MYO3B, PCBP1, HBG2, ACTN4, GAGE12G, PRMT9, TENT5A, MAP3K4, EPCAM, PKP3,
AADAT, LYST, CYTH1, EIF3E, KRT19, CHMP3, AFP, DUSP21, DNMT3A, NDN, DPH2, CCDC136, MIPEP, MDN1, P4HA1, DCP1A, CD53, TMEM163, ST6GAL1, EIF4A1, GAD1, UBC, KIF1A, DBNDD2, AP4S1,
MRPL15, ABCE1, RAB20, FYN, VCX2, TSPAN6, RGS20, APOC1, HLA-B, DNALI1, CDC26, NDUFC1, ECI2, FDXR, ZNF138, GLIPR1L2, ACTN1, LGALS1, FAM171A1, RACK1, MBOAT2, FAM9B, NRGN, API5, DCTD,
AKR1B1, FN1, NCOA5, GPX8, KRTAP4-1, ZBED10P, RAB6A, S100A16, CALB1, VIT, GPHN, RAB3IL1, PRSS2, MAGED1, BRD4, TNFRSF8, PFN2, TNXB, ACLY, IFITM1, XK, DLK1, MED21, PMP22, KMT2A,
FAM89A, TFPI2, SPIN3, RFLNB, ESAM, HBA1, KBTBD4, PKDCC, AGBL5, PAGE1, ZNF302, MSTN, ZNF875, ARHGAP9, SRPX, NSDHL, KCTD20, RAB13, CEBPZ, UCA1, CHUK, MCAM, SERPINE1, ECM1, PCMT1,
CFD, CALM1, ZNF256, KCTD8, CAMK2N1, NTS, NOAZFP, RAB1A, PXN, CFAP45, ENTPD3, SOCS1, RAB23, ARAP3, HPCAL1, CRISPLD1, PSMB6, POLR2L, CTSL, NCOA2, RCAN1, RPS29, SLC39A4, CALB2, TFPI,
CD3D, S100A13, FHL2, ZNF280A, ALKBH3, BRD7, EREG, AFF1, ARHGEF19, LRRC73, RNF175, CTNND2, KRT7, HEY1, ARHGEF6, DLEC1, ENC1, RNASET2, GLRX2, SPARC, UBB, PPM1H, APBB1IP, ARRDC3, CTDSPL,
SLC35A4, NMU, TSPO, GJA1, ACTA2, NT5DC4, HMGA2, SYTL4, NOSTRIN, MEST, PRKCZ, PCDH10, TTR, WBP2, CNTN5, NNMT, PRSS3, C4BPB, MAGEA8, SGCD, EDC4, VCY, CD44, RELN, EIF5,
HBD, INPP1, TARBP1, RDH10, DGKZ, SDC2, TET1, PPP2R3B, ERI3
